MYOD1 C2C12 mm9
Mus musculus, Enrichr library ENCODE TF ChIP-seq 2015

Set type: target genes near binding peaks of a transcription factor in ChIP experiments
Resource: http://genome.ucsc.edu/ENCODE/downloads.html

Genes (1026):
Dagla S100a2 Samd8 Myocd Adgrg3 Arrdc1 Capn1 Entpd1 Avil Cma1 Tuba4a Sqstm1 Krt80 Xirp1 Gucy2g Bcar1 Hsd3b7 Defb25 Frk Csrnp1 Mlycd Tmem191 Zfp957 Sdc4 Zranb3
Fank1 Akap13 4632428C04Rik Cep72 Tm2d3 Spdyaos Mir1938 Itga3 E2f2 Bid 0610043K17Rik Txndc12 Sbk2 Dcaf13 AU021063 Lat2 Fut8 Adamts4 Jup Pkm Krtap16-1 Ddah2 Tulp4 Fosl1 Hmbox1
Lman2 Cygb Zbtb34 Rpp38 Gm19705 Trim16 Tmem52b Mir3076 A930018P22Rik Sack1h Slc2a4 Col5a2 Hspb2 Tmcc2 Denr Fblim1 BC029214 Trpc2 Krt9 Gsdme Fmnl3 Mir3074-2 Rragd Ptprs Gm19510
Mtus1 P2rx6 Kalrn Ptpn23 Fasn Sapcd1 Septin7 Col7a1 Sowahc Pgs1 Atp6v1g2 Ttc4 Afmid Lox B3galt4 Krtap4-22 1700054M17Rik Dok7 Dock10 Dtna Plcb4 Padi3 Tmem160 Aldoa Zhx1
Depdc7 Pbxip1 Rrp15 Ece2 AI317395 Atp2a1 Slc6a17 Sspn Lrba Krtap9-5 Gm4262 Clic1 Mc1r Ldlrad3 Tnc Tspyl5 Cep70 Rbm45 Smyd1 Psmd3 Dhrs3 Nwd1 Wdr47 Mcpt8 Ckap2
Mpdz Gadd45g Ston1 Kctd7 Prrx2 Syt17 Gatm Tbpl1 Abcb8 Vps51 Ttn F2rl1 Fam149b Sh3bp2 Wtap Fam53a Zhx2 Tubb2b AI413582 Alkbh3os1 Scd2 Ninj1 Sec14l2 Arb2a Syt12
Cdc25b Gm13032 Nhlrc1 F2rl2 Spire1 Arsj Cd82 Npepps Srxn1 Star Gm20605 Nxn Sema6d Sync Mir199a-2 Plekhh2 Ypel4 Zfp280c Trappc1 Srebf2 Fcgr4 Arhgef9 Acot11 Lamb1 Dmpk
Slc4a2 Msln Nup107 Cyb5b Serpinf1 8030423F21Rik Usp15 Rtn4 1700081H04Rik ADSS Selp Rcn1 Pwwp3a Mir491 Vsir Chrnb1 Krtap4-26 Runx1 Mir190a Kansl1l Gphr Mark4 Fbln2 Lama2 Ssc5d
Mrln Fbp2 Tnfrsf12a Tmem109 BC024978 Gadd45b 1810013A23Rik Piezo1 Eif4e Gm4832 Sfxn5 Krtap5-1 Sh3bgr Lmcd1 Myh3 Ppard Myof Krtap4-6 Map3k2 Dema1 Abhd2 Anxa6 Tiam1 Omd Rps6ka4
4933405E24Rik Abhd8 Ascl5 Hes1 Itgb7 4831440E17Rik Smim5 Zng1 Slc37a2 Stk40 Rxfp4 Zfp568 Med27 Arhgap28 Kif13a Ubiad1 Sgcb Mycbp Ctif Tgfbrap1 Prcd TAZ Mir1942 Krtap5-4 Dbndd1
2310043O21Rik Nes Cdip1 Krtap4-20 Dgat2 Uba3 Mob4 Pim3 Mettl6 Acat1 Mir22hg Man2a1 Lsp1 Mir671 Meig1 Ro60 3930402G23Rik Farp1 Adgre5 Sox5os3 Mdm2 Sertad4 Pkd1 Hps6 Cklf
Mybph Kif16b Dusp1 Btg2 Tle4 Mical2 Nectin2 Acot7 Prss22 Eaf1 Ppp1r9b Cavin4 Ppp4r2 Morrbid Slc9a9 Megf10 Purb Mef2a Gdf15 Prlr Adam8 Chrnd Marchf5 Cfap58 Ephb2
Dclre1c Coxfa4 Tnk2os Gpm6b Lgr5 Cpeb3 Mtmr4 Cirbp Gm17455 Pmp22 Osbpl3 Traf3ip2 4833417C18Rik Egln3 Rin1 E130102H24Rik Lrig2 Mir1894 Arhgap22 Midn Mettl21a Socs5 Ints9 Tspan33 Dhrs4
Abhd1 Irak1bp1 Gata3 Mus81 Ryr3 Mafa Stac3 Ttll7 Zfp1 Fgf11 Arhgap17 Elovl1 Antxr2 Gfra1 Mir3107 Akna Dync1li1 9330111N05Rik Ehd1 4930578M01Rik Tjap1 Gm5084 Kmt2c Asf1b Gtpbp6
Cdk2ap2 Tgfbr2 Stc2 Or12j3 Arhgap24 Epb41l4a Zfp605 Esyt1 Tbc1d24 Col4a2 Pdia5 Mpp4 Sh2b2 Wnt9a Musk Hspa12a Fam124b Myadm Msh6 Serpina6 E2f3 Slc2a5 Tmem40 Pla2g5 Rps6kb2
Mir1941 Tns1 4930593A02Rik Fscn2 Cdh15 Lurap1l AI597479 Ltb Tubb2a Macrod1 Krtap4-25 Pitpnm1 Psat1 Adarb1 Apobec2 Gm7008 Aatk Cdh13 Aarsd1 Prmt1 Git1 Kmt2e Tigar Arhgef37 Prss23
Aig1 Plekha7 Trmt44 Tnf Nr1h4 Dnase1l1 Ccdc126 Il21r Pnma8b Mfsd2a Bcl7a Hectd3 Mprip Mustn1 1700065J18Rik Mir21a Mfap3l Lzts2 Agbl3 Xrcc1 Fundc2 Mrpl34 Mrgpre Lsm14a A830052D11Rik
Fdx1 Slc25a18 Mrps17 Tacc1 Ahdc1 Angpt1 Nol9 Agtrap Mir191 Pacrg Coq8b Evi2a Dusp3 Ankrd1 C130083M11Rik Azin1 Actn3 Pfn1 Akap9 Irf2bp2 Col5a3 Sh2b1 Slc11a2 Ferry3 Hmga1b
Rap2b Mrpl45 Eml1 Armc6 Pop4 Ercc1 Zfp51 Fgd4 Mrpl1 Ftl1 Ect2 Gng4 Cbr3 Sgk2 Chac1 Popdc2 Nsmce1 Arf1 Neat1 Il4ra Hrct1 Tppp3 Habp2 Mks1 Cxxc1
Slf2 Gm829 Mpc2 Zfhx3 Tns2 Lpin3 Ttc27 Txlnb Krtap4-2 Plscr2 Myom3 Omp Faxc Ndst4 Mir22 Cdc34 1700125G22Rik Sh2d3c Lrrc17 Nupr1 Gm14092 Capn2 Slc25a32 Il1bos Mir23a
Sh3glb1 Pdlim3 Itga7 Zbtb18 Ntf5 Kcnn4 Krtap9-21 Polm Ate1 Dmrt3 Mir3089 Tuba1c Angptl4 Cdc42ep3 Ass1 Tmem123 Nsg2 Acsl1 Stard13 Srgap3 Vasp 2900026A02Rik Jtb Sh3pxd2b Ablim2
Abcg2 1600019K03Rik Gm5122 Surf6 Fam20c Enthd1 Btf3l4 2310015D24Rik Gata3os Tmub1 Mir486 Opn4 Plxna1 Tk1 Shisa4 Krtap1-3 Pou4f1 Phc2 Krt13 Armcx2 Tmem9 Vasn Fars2 Tet3 Dennd2b
Rhno1 Fam111a Nhej1 Snai1 Tpm2 Traf1 Prkar1a Smim13 Lamb3 Kif26b Erbb3 Myl9 Gpr132 Rbm6 Slc48a1 Rhobtb1 Ipo4 Fam131c Nhlrc2 Ccdc162 Smarcd3 4930519F16Rik Xbp1 Zfp367 F2r
Pld1 Ube2f Ube2d1 Trim54 Fgf7 Gar1 E230016M11Rik Cdk20 C230035I16Rik Krtap1-5 Slc38a1 Tfip11 Patl1 Cnn2 Tor1a Ptgir Map3k7cl Mamstr Myc Nol3 Ift22 B230319C09Rik Cd7 Tapbp Zfp474 Skil
Mylpf Cmbl Id1 Chd3 Pdlim2 Zbtb12 Palmd Coxfa4l2 Grhl3 Has2 Spaar Rpl37rt 1700013G24Rik Mrm1 Tnnt3 Rab24 Ttc9 Mon1b Eya1 Ccn4 Lgals3 Samd4 Fam110a Eno3 Disp2
Rhod 5031425E22Rik Lyrm4 Mfap4 Rnf121 Clic4 Mir206 Gss Chrna1 Tubb3 Dntt Smim38 Scamp2 Tnnt1 Neil1 Acsl4 Mir24-2 R3hdm1 A230028O05Rik Rimbp3 Urod Bloc1s1 Usp43 Klhl31 Pinlyp
Gm8883 Vmn2r79 Asb5 Tanc1 Slc38a9 Smim20 Fam98a Tuba1b Dnajb5 Nob1 Mtfr1l 4933425B07Rik Cacng1 Akr1b1 Myh1 Trim55 Dnm3os Qrfp Mcam C330024C12Rik Il10rb Cystm1 Ssbp2 Rnf182 Sugp2
Agpat5 Mrtfa Arl4a Atp13a3 Tpcn1 Tpm4 Ryr1 Plxna2 Pcyox1l Hes6 Psmd4 Pkd2l2 St3gal2 Actr3 Prkag3 Spp1 Trappc3 Kank3 Tbc1d10b Llph Gzf1 AI467606 Ifitm3 Bcas2 Galnt6
Cntrob Krtap4-8 Ssx2ip Ppt1 Hmga1 Map1s Tmem231 4930417O22Rik Prkaca Dpt Foxm1 Rufy4 Rapsn Dmp1 Lratd1 Srsf2 Exosc9 Rundc3a Pkn1 Pak1 Per1 Siah2 Snora2b Cadm4 Stag1 Hmgb1
Fbn1 Zfp869 Tmem120b Slc31a2 Pcx Col4a1 Mettl22 Cryab Scn5a F930015N05Rik Tfap4 Gne Amz2 Spsb2 Rxrg Hs3st3a1 Prelid1 Krtap9-3 Dhrs9 Ints1 Septin10 St3gal1 Plekhb1 Rnu11 Nhlrc4
Icam4 C530044C16Rik Ppan Mgst3 Arl6ip5 Pla2g2e Dynll1 1500015L24Rik Erlin2 6430548M08Rik Ppp1r14b 4930455H04Rik Armcx6 Klf10 Septin4 Gabpb2 1700061I17Rik A930003A15Rik Cd276 Exo5 Mob3c Cst6 Saal1 Inppl1 Mmd
Tdrd1 Fads3 Atcayos Cacnb1 Naca 4931406H21Rik Angptl2 Bet1 Hk1os Uso1 Nme1 Lrrc74b Cnnm4 Osbpl8 Gm10432 Zfp697 Nid2 Zfp251 Cdk5 Milr1 Pla2g15 Sptbn1 Nexn Txndc5 Lrrc30
Nfkbil1 Coro6 Hspb1 Atg9b Ramp1 Miga2 Lama5 Snrpa Pvalb Slc26a2 Tmed4 Mir1962 Ngf Col18a1 Hhipl1 Got1 Chrng Ifrd1 Aup1 Egr1 Mylk2 Des Arid5a Txnrd1 4933430H16Rik
Cpa4 Cyp8b1 Itgb6 Klhl40 Bfsp2 Calcoco1 Spsb1 Dusp6 Ppp1r10 Dst Rab3a Tph2 Gsdmd Sulf1 Hspa4l Cthrc1 Asb16 Spry2 Arhgap39 Bach1 Irag2 Krtap4-7 Gm13031 Tas1r1 Prickle1
Snai2 Pate1 Blnk Grb2 Scx Mir425 Cd63 Notch2 Rpp25 Uchl5 Pdlim4 1700012I11Rik Glt8d2 Gm3336 Srsf3 Serinc2 Rdh5 Spred2 Zmym4 Fdft1 Dnal1 Baalc Fabp1 Rapgef2 Slc17a4
Mfsd11 Padi2 Edem2 4930483J18Rik Zfp938 Hmga2-ps1 Ccdc134 Tbx19 Atf4 Mir3971 Igfn1 Spmip10 Mir99ahg Cables1 Dcaf6 Rtkn Cdc6 Ap2a2 Ajuba Lrrfip1 Gm15941 Zfp3 Ccdc141 Ublcp1 Chid1
Ado Sema3d Altre A930001C03Rik Wwtr1 Htra2 Thbs1 P2rx5 Clec2d Sp2 Arfgef1 Gm17762 Ing3 Cebpb Fech A530046M15Rik Gm6644 Rad51ap1 E030011O05Rik A4galt Rbm34 Cpap Fxr1 Tnip2 Ecd
Sprr1a Taf3 Krtap9-22 Bst2 Zfp111 Asah1 Drc10 Arhgef2 Dhx32 Atp6v1g1 Gm14137 Cfl1 Ppp1r18 Hid1 Hmgn2 8430423G03Rik Tmem119 Sec16b Alg3 Ptpn12 Nfil3 4921525O09Rik Ndufaf3 Gm5475 Chn1
Evi2b BC024582 Fer Cyp46a1 Klhl30 5430437J10Rik Mir5134 Igf1 Gm19303 Kansl2 Dclre1a Arhgef40 2310020H05Rik Atp6v0e2 Kif23 Ppfia4 Gadd45a Hapstr1 Pla2r1 Synpo2l Lgals1 Sbk3 Krt8 Uap1l1 Ehbp1l1
Gm17769 Rilp 4930447K03Rik Elmo3 Gpr39 Emp3 Nol4 Ndrg1 Pbx2 Tmem131l Crip2 Lrrc8b Gm5086 Col1a2 Rsad2 Krtap10-33 Notum Usp49 Cdk5rap2 Ptgfrn E2f4 DUSP13 Ntn4 Rab31 6030468B19Rik
Snora34 Esco1 Mymx Mir27a Tpd52 Krtap1-4 Abracl Src Jsrp1 Repin1 Ston2 Prkn Endod1 Rslcan18 F2 Lrch4 Tspyl4 7530416G11Rik Trerf1 Btbd17 Pigq Tnfsf15 Gm8884 Aif1l
